ribosome (GO:0005840)
Drosophila melanogaster, FlyEnrichr library GO Cellular Component 2018

Set type: genes annotated to a Gene Ontology cellular component

Genes (67):
- CG15027 (uncharacterized protein)
- CG5071 (uncharacterized protein)
- CG8635 (uncharacterized protein)
- DENR (Density regulated protein)
- eIF3h (eukaryotic translation initiation factor 3 subunit h)
- Gcn2 (Gcn2)
- mRpL11 (mitochondrial ribosomal protein L11)
- mRpL13 (mitochondrial ribosomal protein L13)
- mRpS7 (mitochondrial ribosomal protein S7)
- PEK (pancreatic eIF-2alpha kinase)
- RpL10 (Ribosomal protein L10)
- RpL11 (Ribosomal protein L11)
- RpL12 (Ribosomal protein L12)
- RpL13 (Ribosomal protein L13)
- RpL13A (Ribosomal protein L13A)
- RpL14 (Ribosomal protein L14)
- RpL18 (Ribosomal protein L18)
- RpL19 (Ribosomal protein L19)
- RpL21 (Ribosomal protein L21)
- RpL22 (Ribosomal protein L22)
- RpL22-like (Ribosomal protein L22-like)
- RpL23A (Ribosomal protein L23A)
- RpL24 (Ribosomal protein L24)
- RpL26 (Ribosomal protein L26)
- RpL27A (Ribosomal protein L27A)
- RpL30 (Ribosomal protein L30)
- RpL31 (Ribosomal protein L31)
- RpL34b (Ribosomal protein L34b)
- RpL35 (Ribosomal protein L35)
- RpL35A (Ribosomal protein L35A)
- RpL36 (Ribosomal protein L36)
- RpL38 (Ribosomal protein L38)
- RpL4 (Ribosomal protein L4)
- RpL5 (Ribosomal protein L5)
- RpL6 (Ribosomal protein L6)
- RpL7 (Ribosomal protein L7)
- RpL7A (Ribosomal protein L7A)
- RpL8 (Ribosomal protein L8)
- RpL9 (Ribosomal protein L9)
- RpLP0 (Ribosomal protein LP0)
- RpLP1 (Ribosomal protein LP1)
- RpLP2 (Ribosomal protein LP2)
- RpS10b (Ribosomal protein S10b)
- RpS13 (Ribosomal protein S13)
- RpS14a (Ribosomal protein S14a)
- RpS15Aa (Ribosomal protein S15Aa)
- RpS16 (Ribosomal protein S16)
- RpS17 (Ribosomal protein S17)
- RpS19a (Ribosomal protein S19a)
- RpS2 (Ribosomal protein S2)
- RpS21 (Ribosomal protein S21)
- RpS23 (Ribosomal protein S23)
- RpS24 (Ribosomal protein S24)
- RpS25 (Ribosomal protein S25)
- RpS26 (Ribosomal protein S26)
- RpS27 (Ribosomal protein S27)
- RpS29 (Ribosomal protein S29)
- RpS3 (Ribosomal protein S3)
- RpS4 (Ribosomal protein S4)
- RpS5a (Ribosomal protein S5a)
- RpS5b (Ribosomal protein S5b)
- RpS6 (Ribosomal protein S6)
- RpS8 (Ribosomal protein S8)
- RpS9 (Ribosomal protein S9)
- sta (stubarista)
- tko (technical knockout)
- vnc (variable nurse cells)
